CBR4 (Homo sapiens): relations recorded in curated interaction databases

CBR4 interacts with BCKDK (BioGRID) [PMID 33961781]; CFTR (IntAct) [PMID 35156780]; CLEC4E (BioGRID) [PMID 33961781]; CLPP (IntAct/BioGRID) [PMID 26058080]; CRAT (BioGRID) [PMID 33961781]; CYP24A1 (BioGRID) [PMID 33961781]; DARS2 (BioGRID) [PMID 33961781]; DUSP14 (BioGRID) [PMID 33961781]; ELAVL1 (BioGRID) [PMID 19322201]; FAM174A (BioGRID) [PMID 33961781]; FBXW8 (BioGRID) [PMID 31343991]; GATB (BioGRID) [PMID 33961781]; HNF4A (BIND) [PMID 14988562]; HSCB (IntAct/BioGRID) [PMID 28380382]; HSD17B8 (IntAct/BioGRID) [PMID 26186194, 28514442, 33961781]; LARS2 (BioGRID) [PMID 33961781]; LRRC15 (BioGRID) [PMID 33961781]; MCCC1 (BioGRID) [PMID 33961781]; MTG2 (BioGRID) [PMID 33961781]; MTIF2 (BioGRID) [PMID 33961781]; NARS2 (BioGRID) [PMID 33961781]; NDUFAF5 (BioGRID) [PMID 33961781]; NF2 (BioGRID) [PMID 26549023]; NIPSNAP3A (BioGRID) [PMID 33961781]; PDGFRA (BioGRID) [PMID 33961781].
CBR4 interacts with POLG (BioGRID) [PMID 33961781]; PRORP (BioGRID) [PMID 33961781]; PSMB10 (BioGRID) [PMID 35271311]; RAMP3 (BioGRID) [PMID 33961781]; RIGI (BioGRID) [PMID 32513696]; RSAD1 (BioGRID) [PMID 33961781]; SEPTIN3 (IntAct/BioGRID) [PMID 26186194, 28514442, 33961781]; TAFAZZIN (BioGRID) [PMID 33961781]; TARS2 (BioGRID) [PMID 33961781]; TNFSF8 (BioGRID) [PMID 33961781]; TRIM25 (BioGRID) [PMID 29117863]; UQCRFS1 (BioGRID) [PMID 33961781]; ZNG1B (BioGRID) [PMID 33961781]; ZRANB1 (BioGRID) [PMID 35944360]; ZXDC (IntAct/BioGRID) [PMID 32296183].
CBR4 is in a complex with HSD17B8 (IntAct) [PMID 14681455, 19571038, 25203508].